GO term: regulation of RNA splicing
Species: Danio rerio
Database: Gene Ontology annotations
Description: Any process that modulates the frequency, rate or extent of RNA splicing, the process of removing sections of the primary RNA transcript to remove sequences not present in the mature form of the RNA and joining the remaining sections to form the mature form of the RNA.
Identifier: GO:0043484
Parent terms: is a regulation of gene expression; is a regulation of primary metabolic process
Regulates: regulates RNA splicing
Child terms with annotated genes: negative regulation of RNA splicing (4); positive regulation of RNA splicing (9); regulation of mRNA splicing, via spliceosome (54)
Aspect: biological process
Evidence codes: IBA biological aspect of ancestor; IDA direct assay; IEA electronic annotation; IGI genetic interaction; IMP mutant phenotype; ISS sequence or structural similarity

Genes annotated directly (10):
- rbfox1l (RNA binding fox-1 homolog 1, like): acts upstream of or within, IDA PMID:12574126; IGI with ZFIN:ZDB-MRPHLNO-111205-1, ZFIN:ZDB-MRPHLNO-111205-3 PMID:21925157; IMP PMID:21925157 | involved in, IEA
- ints5 (integrator complex subunit 5): acts upstream of or within, IMP PMID:19605500
- ints11 (integrator complex subunit 11): acts upstream of or within, IMP PMID:19605500
- esrp1 (epithelial splicing regulatory protein 1): involved in, ISS; IBA
- rbfox3b (RNA binding fox-1 homolog 3b): involved in, IEA
- rbfox2 (RNA binding fox-1 homolog 2): acts upstream of or within, IGI with ZFIN:ZDB-MRPHLNO-111205-1, ZFIN:ZDB-MRPHLNO-111205-3 PMID:21925157; IMP PMID:21925157 | involved in, IEA
- rbfox1 (RNA binding fox-1 homolog 1): involved in, IEA
- usb1 (U6 snRNA biogenesis 1): acts upstream of or within, IMP PMID:25849198
- znf326 (zinc finger protein 326): involved in, ISS
- esrp2 (epithelial splicing regulatory protein 2): involved in, ISS; IBA

Genes annotated directly: involved in, IBA (14):
- grsf1 (G-rich RNA sequence binding factor 1)
- hnrnph1l (heterogeneous nuclear ribonucleoprotein H1, like)
- rbm12bb (RNA binding motif protein 12Bb)
- ptbp1b (polypyrimidine tract binding protein 1b)
- clk4b (CDC like kinase 4b)
- mbnl2 (muscleblind-like splicing regulator 2)
- ptbp2b (polypyrimidine tract binding protein 2b)
- ahnak (AHNAK nucleoprotein)
- ptbp2a (polypyrimidine tract binding protein 2a)
- ptbp3 (polypyrimidine tract binding protein 3)
- clk4a (CDC like kinase 4a)
- mbnl3 (muscleblind-like splicing regulator 3)
- si:ch211-89o9.4 (si:ch211-89o9.4)
- hnrnph3 (heterogeneous nuclear ribonucleoprotein H3 (2H9))

Further genes annotated to more specific terms (54):
hnrnpa1b, rbm22, srrm1, prpf31, jmjd6, celf4, qkia, zgc:103482, srsf1a, celf2, rbm4.1, rbpms2a, nsrp1, fam50a, rbm24a, rbm8a, rbm15, zgc:110045, rbm24b, eif4a3, cdk11b, rbm7, celf1, rbmx, srsf10a,
srsf9, nova2, arglu1a, dazap1, larp7, khdrbs2, puf60a, snrpc, rbm25a, arglu1b, celf3b, sona, mettl16, srsf1b, qki2, ybx1, smu1a, celf3a, wtap, dyrk1ab, rbfox3a, sonb, puf60b, ern2, dhx37,
rbm25b, hnrnpk, magoh, srrm3
